GO term: bone development
Species: Canis lupus familiaris
Database: Gene Ontology annotations
Description: The process whose specific outcome is the progression of bone over time, from its formation to the mature structure. Bone is the hard skeletal connective tissue consisting of both mineral and cellular components.
Identifier: GO:0060348
Parent terms: is a animal organ development; part of skeletal system development
Child terms with annotated genes: deltoid tuberosity development (1); bone marrow development (3); bone morphogenesis (23); bone maturation (9); bone cell development (2); bone growth (11)
Aspect: biological process
Evidence codes: IBA biological aspect of ancestor; IEA electronic annotation; ISS sequence or structural similarity

Genes annotated directly (6):
- MYOC (myocilin): involved in, ISS; IEA
- BGLAP (bone gamma-carboxyglutamate protein): involved in, IEA; IBA
- GJA1 (gap junction protein alpha 1): involved in, IEA; ISS
- OPTC (opticin): involved in, IBA; IEA
- EPYC (epiphycan): involved in, IBA; IEA
- OGN (osteoglycin): involved in, IBA; IEA

Genes annotated directly: involved in, IEA (11):
- CCN4 (cellular communication network factor 4)
- LRP5 (LDL receptor related protein 5)
- MAP2K6 (mitogen-activated protein kinase kinase 6)
- P3H1 (prolyl 3-hydroxylase 1)
- RPL13 (ribosomal protein L13)
- SH3PXD2B (SH3 and PX domains 2B)
- STC1 (stanniocalcin 1)
- SULF1 (sulfatase 1)
- SULF2 (sulfatase 2)
- VKORC1 (vitamin K epoxide reductase complex subunit 1)
- WNT1 (Wnt family member 1)

Further genes annotated to more specific terms (39):
CYP26B1 ACTN3 PHOSPHO1 NPR2 EVC OSTN LEPR ATP6AP1 SEMA4D CCDC154 MMP13 PTPRC LRRC17 XYLT1 RYR1 LEP TMEM119 SFRP4 NPPC SOX9 DLX5 TIFAB FGFR3 NEUROG1 MBTPS2
DDR2 PLXNB1 TWIST1 COL13A1 ADAMTS7 BMP4 ADAMTS12 IFITM5 ATF2 P2RX5 INPPL1 CER1 TRPV4 LTF
